# CD56 expressed

Organism: Homo sapiens
Source: miEAA, Published Immune cells mature

microRNAs (268):
hsa-miR-564, hsa-miR-200c-3p, hsa-miR-339-3p, hsa-miR-125a-5p, hsa-miR-324-3p, hsa-miR-151a-5p, hsa-miR-192-5p, hsa-miR-188-5p, hsa-miR-103a-3p, hsa-miR-193a-3p, hsa-miR-130b-3p, hsa-miR-494-3p, hsa-miR-128-3p, hsa-miR-671-3p, hsa-miR-873-5p, hsa-miR-1229-3p, hsa-miR-451a, hsa-miR-129-2-3p, hsa-miR-18a-5p, hsa-miR-129-1-3p, hsa-miR-3663-3p, hsa-miR-16-5p, hsa-miR-4286, hsa-miR-374b-5p, hsa-miR-3652,
hsa-let-7a-5p, hsa-miR-487b-3p, hsa-miR-940, hsa-miR-181a-3p, hsa-miR-513a-5p, hsa-miR-181b-5p, hsa-miR-146b-5p, hsa-miR-29c-3p, hsa-miR-101-3p, hsa-miR-25-3p, hsa-miR-30c-5p, hsa-miR-4271, hsa-miR-7-1-3p, hsa-miR-134-5p, hsa-miR-4327, hsa-miR-342-5p, hsa-miR-3679-3p, hsa-miR-3195, hsa-miR-425-5p, hsa-miR-3679-5p, hsa-miR-150-3p, hsa-miR-4261, hsa-miR-652-3p, hsa-miR-3180-5p, hsa-miR-575,
hsa-miR-671-5p, hsa-miR-194-5p, hsa-miR-374a-5p, hsa-miR-3188, hsa-miR-1224-5p, hsa-miR-10a-5p, hsa-miR-572, hsa-miR-27b-3p, hsa-miR-342-3p, hsa-miR-454-3p, hsa-miR-152-3p, hsa-miR-876-5p, hsa-miR-212-3p, hsa-miR-4281, hsa-miR-1227-3p, hsa-miR-374c-5p, hsa-miR-664a-3p, hsa-miR-139-3p, hsa-miR-27a-3p, hsa-miR-365a-3p, hsa-miR-320a-3p, hsa-miR-23c, hsa-miR-191-5p, hsa-miR-98-5p, hsa-miR-630,
hsa-miR-766-3p, hsa-miR-28-5p, hsa-miR-30e-5p, hsa-miR-2116-3p, hsa-miR-24-3p, hsa-miR-30d-5p, hsa-miR-1305, hsa-miR-223-5p, hsa-miR-92b-3p, hsa-miR-625-5p, hsa-miR-939-5p, hsa-miR-4313, hsa-miR-1249-3p, hsa-miR-4291, hsa-miR-107, hsa-miR-423-3p, hsa-miR-3141, hsa-miR-21-5p, hsa-miR-140-5p, hsa-miR-215-5p, hsa-miR-30e-3p, hsa-miR-378a-3p, hsa-miR-1267, hsa-miR-142-3p, hsa-miR-185-5p,
hsa-miR-31-5p, hsa-miR-92a-3p, hsa-miR-4312, hsa-miR-20b-5p, hsa-miR-223-3p, hsa-miR-141-3p, hsa-miR-1268a, hsa-miR-296-5p, hsa-miR-532-3p, hsa-miR-331-3p, hsa-miR-23b-3p, hsa-miR-135a-3p, hsa-miR-125a-3p, hsa-miR-4310, hsa-miR-582-5p, hsa-miR-33b-3p, hsa-miR-181d-5p, hsa-miR-339-5p, hsa-miR-17-3p, hsa-miR-15b-5p, hsa-miR-146a-5p, hsa-let-7d-5p, hsa-miR-877-3p, hsa-miR-26b-3p, hsa-miR-29b-1-5p,
hsa-let-7b-5p, hsa-miR-638, hsa-miR-1281, hsa-miR-1238-3p, hsa-miR-15a-3p, hsa-let-7g-5p, hsa-miR-106b-5p, hsa-miR-320c, hsa-miR-142-5p, hsa-miR-3907, hsa-miR-602, hsa-miR-3613-3p, hsa-miR-340-3p, hsa-miR-199b-5p, hsa-miR-34a-5p, hsa-miR-320d, hsa-miR-1246, hsa-miR-1225-3p, hsa-miR-222-3p, hsa-miR-19a-3p, hsa-miR-660-5p, hsa-miR-126-3p, hsa-miR-181a-5p, hsa-miR-210-3p, hsa-miR-320e,
hsa-miR-361-5p, hsa-miR-181a-2-3p, hsa-miR-423-5p, hsa-miR-500a-3p, hsa-miR-424-5p, hsa-miR-4270, hsa-miR-1202, hsa-miR-18b-5p, hsa-miR-340-5p, hsa-miR-3675-3p, hsa-miR-933, hsa-miR-17-5p, hsa-miR-186-5p, hsa-miR-20a-3p, hsa-miR-425-3p, hsa-let-7b-3p, hsa-miR-4257, hsa-miR-762, hsa-miR-221-5p, hsa-miR-4298, hsa-miR-574-3p, hsa-miR-3665, hsa-miR-3198, hsa-miR-95-3p, hsa-miR-744-5p,
hsa-miR-4306, hsa-miR-1260b, hsa-miR-15a-5p, hsa-miR-18b-3p, hsa-miR-634, hsa-miR-598-3p, hsa-miR-584-5p, hsa-miR-197-3p, hsa-miR-28-3p, hsa-miR-1225-5p, hsa-miR-642b-3p, hsa-miR-29b-3p, hsa-miR-130a-3p, hsa-miR-22-3p, hsa-miR-30b-5p, hsa-miR-1825, hsa-miR-20a-5p, hsa-miR-1260a, hsa-miR-29c-5p, hsa-miR-3127-5p, hsa-miR-1290, hsa-miR-26b-5p, hsa-miR-590-5p, hsa-miR-563, hsa-miR-93-5p,
hsa-miR-484, hsa-miR-363-3p, hsa-miR-2861, hsa-miR-148a-3p, hsa-miR-1914-3p, hsa-miR-1228-3p, hsa-miR-361-3p, hsa-miR-3194-5p, hsa-miR-874-3p, hsa-miR-16-2-3p, hsa-miR-1207-5p, hsa-miR-33a-5p, hsa-let-7f-1-3p, hsa-miR-4317, hsa-miR-1237-3p, hsa-miR-1275, hsa-miR-3651, hsa-miR-362-3p, hsa-miR-221-3p, hsa-miR-505-3p, hsa-miR-3162-5p, hsa-miR-3614-5p, hsa-miR-1234-3p, hsa-miR-191-3p, hsa-miR-324-5p,
hsa-miR-148b-3p, hsa-miR-22-5p, hsa-miR-144-3p, hsa-miR-574-5p, hsa-miR-550a-5p, hsa-miR-19b-3p, hsa-miR-1973, hsa-miR-7-5p, hsa-miR-4299, hsa-miR-106a-3p, hsa-let-7e-5p, hsa-miR-769-5p, hsa-miR-4323, hsa-miR-4284, hsa-miR-181c-5p, hsa-miR-1539, hsa-miR-140-3p, hsa-miR-338-3p, hsa-miR-301a-3p, hsa-miR-1271-5p, hsa-miR-26a-5p, hsa-miR-196b-5p, hsa-miR-195-5p, hsa-miR-513b-5p, hsa-let-7f-5p,
hsa-miR-150-5p, hsa-miR-29a-3p, hsa-miR-1915-3p, hsa-miR-3125, hsa-miR-23a-3p, hsa-miR-155-5p, hsa-miR-362-5p, hsa-miR-3196, hsa-miR-320b, hsa-miR-532-5p, hsa-let-7i-5p, hsa-let-7c-5p, hsa-miR-132-3p, hsa-miR-32-5p, hsa-miR-21-3p, hsa-miR-199a-3p, hsa-miR-149-5p, hsa-miR-3156-5p
